Influenza A virus (A/Fort Monmouth/1/1947-mouse adapted(H1N1)): curated Gene Ontology annotations
Source: UniProt-GOA
Evidence codes: ISS sequence or structural similarity

host cell cytoplasm (cellular component, GO:0030430)
- PA (Protein PA-X): located in, ISS

host cell nucleus (cellular component, GO:0042025)
- PA: located in, ISS
